Gene list: SNARE complex assembly (GO:0035493)
Species: Drosophila melanogaster
Database: FlyEnrichr library GO Biological Process GeneRIF
Set type: genes linked to the term through PubMed papers that mention both

Genes (9):
Akt cpx Csp Snap25 Syb Syx1A Tusp Vha100-1 Ykt6
